# Argentaffinoma

Organism: Homo sapiens
Source: DisGeNET, all sources
Class: Neoplastic Process

Score 0.3 or more (22):
- MIR10A (microRNA 10a)
- MIR127 (microRNA 127)
- MIR136 (microRNA 136)
- MIR146A (microRNA 146a)
- MIR154 (microRNA 154)
- MIR155 (microRNA 155)
- MIR193A (microRNA 193a)
- MIR222 (microRNA 222)
- MIR224 (microRNA 224)
- MIR30A (microRNA 30a)
- MIR34B (microRNA 34b)
- MIR34C (microRNA 34c)
- MIR302D (microRNA 302d)
- MIR369 (microRNA 369)
- MIR370 (microRNA 370)
- MIR409 (microRNA 409)
- MIR410 (microRNA 410)
- MIR511 (microRNA 511)
- MIR432 (microRNA 432)
- MIR494 (microRNA 494)
- MIR487B (microRNA 487b)
- MIR938 (microRNA 938)

UMLS: C0600176
